Gene set: Pemphigus
Species: Homo sapiens
Database: Enrichr library Rare Diseases GeneRIF Gene Lists
Set type: genes associated with a disease
Resource: https://www.ncbi.nlm.nih.gov/gene/about-generif

Genes (134):
A2ML1, ADD1, ASTE1, ATP2A2, ATP2C1, BAX, C5, CASP3, CAT, CCL17, CCL22, CCR4, CD19, CD200, CD28, CD40, CD40LG, CD59, CD86, CDK2, CHRM1, CHRNA7, CHRNA9, CIITA, COL7A1,
CTLA4, CXCL9, DSC3, DSG1, DSG2, DSG3, DSG4, DSP, DST, EBI3, EGFR, EPCAM, EVPL, EZR, FAS, FASLG, FCGR2C, FCGR3A, FCGR3B, FCGRT, FCN2, FLOT1, FOXP3, GSTT1, HLA-A,
HLA-B, HLA-C, HLA-DQA1, HLA-DQB1, HLA-DRB1, HLA-E, HLA-G, HSP90AA1, HSPA4, HSPB1, HSPD1, ICOS, IFNG, IGHV1-46, IL10, IL12A, IL13, IL13RA2, IL17A, IL1A, IL1B, IL1R1, IL1RN, IL2, IL21,
IL23A, IL27, IL4, IL4R, IL6, IRF6, JUP, KIR3DL2, KLRG1, LAIR1, LAIR2, LTA, MAP2K1, MAPK1, MAPK14, MAPKAPK2, MBL2, MIF, MIR125B1, MIR424, MIR584, MMP9, MORC3, MYC, NLRC4,
NLRP1, NOD2, NOTCH1, NR2C2, NR3C1, ORAI1, PERP, PKP1, PKP3, PLAU, PPL, PTCH1, PTHLH, PTPN22, RHOA, SDC1, SP1, SPP1, SRC, ST18, ST8, TAP2, TGFB1, TGM3, TLR2,
TLR4, TLR9, TNF, TNFSF13B, TP53, TP63, TPMT, TRAF1, YY1
